Stenosis of the external auditory canal
Homo sapiens, Human Phenotype Ontology gene annotations

An abnormal narrowing of the external auditory canal.

Identifier: HP:0000402
Synonyms: External auditory canal stenosis; Narrow auditory canals; Narrow external auditory canals; Narrow external auditory meatus; Narrowing of passageway from outer ear to middle ear; Stenotic external auditory canal
Parent terms: is a Abnormal auditory canal morphology
Child terms with annotated genes: Slit-like opening of the exterior auditory meatus (1)

Genes with this phenotype in their diseases (43):
- GPRASP2 (G protein-coupled receptor associated sorting protein 2): X-linked external auditory canal atresia-dilated internal auditory canal-facial dysmorphism syndrome (OMIM:301018, 2/4)
- TWIST2 (twist family bHLH transcription factor 2): Barber-Say syndrome (OMIM:209885, 6/12)
- LETM1 (leucine zipper and EF-hand containing transmembrane protein 1): Wolf-Hirschhorn syndrome (OMIM:194190, frequent)
- SLC12A2 (solute carrier family 12 member 2): Kilquist syndrome (OMIM:619080, 1/1)
- FGFR2 (fibroblast growth factor receptor 2): Antley-Bixler syndrome without genital anomalies or disordered steroidogenesis (OMIM:207410); Pfeiffer syndrome type 3 (ORPHA:93260, very frequent)
- FGFRL1 (fibroblast growth factor receptor like 1): Wolf-Hirschhorn syndrome (OMIM:194190, frequent)
- WHCR (Wolf-Hirschhorn syndrome): Wolf-Hirschhorn syndrome (OMIM:194190, frequent)
- HOXA2 (homeobox A2): bilateral microtia-deafness-cleft palate syndrome (OMIM:612290, 3/6)
- CTBP1 (C-terminal binding protein 1): Wolf-Hirschhorn syndrome (OMIM:194190, frequent)
- FAT4 (FAT atypical cadherin 4): van Maldergem syndrome 2 (OMIM:615546, 1/1)
- SP7 (Sp7 transcription factor): Craniodiaphyseal dysplasia (ORPHA:1513, frequent)
- SF3B4 (splicing factor 3b subunit 4): Nager acrofacial dysostosis (OMIM:154400, 2/13)
- EDNRA (endothelin receptor type A): mandibulofacial dysostosis with alopecia (OMIM:616367, 2/4)
- SOST (sclerostin): Craniodiaphyseal dysplasia (ORPHA:1513, frequent)
- GNAI3 (G protein subunit alpha i3): auriculocondylar syndrome 1 (OMIM:602483, 1/4)
- RPS28 (ribosomal protein S28): Diamond-Blackfan anemia 15 with mandibulofacial dysostosis (OMIM:606164, 1/2)
- SIX5 (SIX homeobox 5): BOR syndrome (ORPHA:107, frequent)
- MED12 (mediator complex subunit 12): blepharophimosis - intellectual disability syndrome, MKB type (OMIM:300895, 4/5); FG syndrome type 1 (ORPHA:93932, frequent)
- CPLX1 (complexin 1): Wolf-Hirschhorn syndrome (OMIM:194190, frequent)
- ANAPC7 (anaphase promoting complex subunit 7): Ferguson-Bonni neurodevelopmental syndrome (OMIM:619699, 1/11)
- COL2A1 (collagen type II alpha 1 chain): Spondylometaphyseal dysplasia, Schmidt type (ORPHA:93316, occasional)
- SLC26A2 (solute carrier family 26 member 2): Diastrophic dysplasia (ORPHA:628, occasional)
- NSD2 (nuclear receptor binding SET domain protein 2): Wolf-Hirschhorn syndrome (OMIM:194190, frequent)
- COG1 (component of oligomeric golgi complex 1): COG1-congenital disorder of glycosylation (OMIM:611209, 1/2)
- TP63 (tumor protein p63): Rapp-Hodgkin syndrome (OMIM:129400, 1/1)
- SALL4 (spalt like transcription factor 4): Duane retraction syndrome (ORPHA:233, occasional)
- EYA1 (EYA transcriptional coactivator and phosphatase 1): branchiootorenal syndrome 1 (OMIM:113650); BOR syndrome (ORPHA:107, frequent)
- SIX1 (SIX homeobox 1): branchiootorenal syndrome 1 (OMIM:113650); BOR syndrome (ORPHA:107, frequent)
- B3GLCT (beta 3-glucosyltransferase): Peters plus syndrome (OMIM:261540)
- MAFB (MAF bZIP transcription factor B): Duane retraction syndrome (ORPHA:233, occasional)
- DOT1L (DOT1 like histone lysine methyltransferase): Nil-Deshwar neurodevelopmental syndrome (OMIM:621265, 1/9)
- EDN1 (endothelin 1): auriculocondylar syndrome 3 (OMIM:615706, 1/9)
- TBX15 (T-box transcription factor 15): Pelviscapular dysplasia (ORPHA:93333, frequent); pelviscapular dysplasia (OMIM:260660, 2/2)
- GMNN (geminin DNA replication inhibitor): Meier-Gorlin syndrome 6 (OMIM:616835)
- RPL26 (ribosomal protein L26): Diamond-Blackfan anemia 11 (OMIM:614900, 1/1)
- CHN1 (chimerin 1): Duane retraction syndrome (ORPHA:233, occasional)
- MAF (MAF bZIP transcription factor): Aymé-Gripp syndrome (ORPHA:1272, occasional)
- COL7A1 (collagen type VII alpha 1 chain): Recessive dystrophic epidermolysis bullosa inversa (ORPHA:79409, occasional)
- WBP4 (WW domain binding protein 4): NEURODEVELOPMENTAL DISORDER WITH HYPOTONIA, FEEDING DIFFICULTIES, FACIAL DYSMORPHISM, AND BRAIN ABNORMALITIES (OMIM:620852, 1/9)
- HMX1 (H6 family homeobox 1): oculoauricular syndrome (OMIM:612109, 1/3)
- PLCB4 (phospholipase C beta 4): auriculocondylar syndrome 2 (OMIM:614669, 3/10)
- PORCN (porcupine O-acyltransferase): focal dermal hypoplasia (OMIM:305600)
- POR (cytochrome p450 oxidoreductase): Congenital adrenal hyperplasia due to cytochrome P450 oxidoreductase deficiency (ORPHA:95699, occasional); Antley-Bixler syndrome without genital anomalies or disordered steroidogenesis (OMIM:207410)
